# rRNA transport

Organism: Gallus gallus
Source: Gene Ontology annotations
Aspect: biological process
Evidence codes: IEA electronic annotation; ISS sequence or structural similarity

The directed movement of rRNA, ribosomal ribonucleic acid, into, out of or within a cell, or between cells, by means of some agent such as a transporter or pore.

Genes annotated directly (1):
- TST (thiosulfate sulfurtransferase): involved in, IEA; ISS

Further genes annotated to more specific terms (1):
- PNPT1 (polyribonucleotide nucleotidyltransferase 1)

Identifier: GO:0051029
Parent terms: is a RNA transport
Child terms with annotated genes: rRNA import into mitochondrion (2)
